microRNA set: NONMMUG036666
Species: Mus musculus
Database: miEAA, NPInter mature

microRNAs (6):
mmu-miR-193a-3p, mmu-miR-193b-3p, mmu-miR-497a-5p, mmu-miR-6341, mmu-miR-6382, mmu-miR-721
